# transition metal ion transmembrane transporter activity

Organism: Homo sapiens
Source: miEAA, miRPathDB GO Molecular function mature

microRNAs (1):
- hsa-miR-9-5p
